Disease: Central core disease
Species: Homo sapiens
Database: Orphanet rare diseases and associated genes
Description: Central core disease (CCD) is an inherited neuromuscular disorder characterised by central cores on muscle biopsy and clinical features of a congenital myopathy.
Identifier: ORPHA:597
Parent terms: is a Neurological muscular channelopathy due to a genetic ryanodine receptor defect; is a Congenital myopathy with cores

Associated genes (1):
- RYR1 (ryanodine receptor 1): disease-causing germline mutation(s), PMID:20301565
